Organism: Mus musculus
Source: singleCellBase
Tissue: Head

Markers, PMID 32066983 (1):
Celf4

Cell type: Neural cells, Head
Subtypes: Neurons
Papers: Spatiotemporal single-cell analysis of gene expression in the Mouse suprachiasmatic nucleus
